GO term: endopeptidase regulator activity
Species: Sus scrofa
Database: Gene Ontology annotations
Description: Binds to and modulates the activity of a peptidase, any enzyme that hydrolyzes nonterminal peptide bonds in polypeptides.
Identifier: GO:0061135
Parent terms: is a peptidase regulator activity
Child terms with annotated genes: endopeptidase inhibitor activity (189); endopeptidase activator activity (15)
Aspect: molecular function
Evidence codes: IEA electronic annotation

Genes annotated directly (1):
- ABCA2 (ATP binding cassette subfamily A member 2): enables, IEA

Further genes annotated to more specific terms (203):
CAST, A0A8W4FFV3, A0A287B396, PI3, APH1A, PSENEN, SPOCK1, EPPIN, SERPINE1, BIN1, LOC100524679, WAP, TMEFF2, SLCO1B2, LOC100153783, SERPINA7, SPINT3, PAPLN, CPAMD8, CST3, FST, SLCO4A1, COL7A1, ITIH1, SMOC1,
LOC106504546, CST7, UABP-2, SPINK1, A0A8W4FJW5, SERPINB1, SLCO2A1, COL28A1, LOC110261633, CST11, LOC100158011, SMOC2, SLCO5A1, BIRC6, SERPINB13, SERPINA3-2, PCSK1N, CSN2, NGF, BAD, ITIH2, SERPINA5, A2M, SERPINB9, SPINK8,
IGFBPL1, AGT, APP, SERPINA4, SPAI-2, SLCO3A1, WFDC10AL, MALT1, HTRA1, LOC100736951, SERPINE3, HTRA3, SERPINB6, ITIH5, WFIKKN2, LOC100156325, SPINK5, A2ML1, SERPINB2, SERPIND1, SLCO1A2, PSME1, TFPI2, SERPINB10, LXN,
APH1B, PSME2, SERPINA1, A0A8W4FGP6, TIMP1, A0A286ZXF4, HSPD1, LOC100516302, C4A, FETUB, LOC396867, LOC100516119, PSMD14, SLCO6A1, SLCO2B1, MANSC4, SERPINF2, SERPINB11, SPOCK3, SERPING1, SPARC, CRB2, P35479, TIMM50, WFDC5,
LOC110261265, HRG, SERPINA11, CST6, A0A286ZYZ5, SERPINH1, FSTL1, ITIH4, CSTB, SPINK4, FURIN, KAZALD1, AHSG, SERPINF1, C5, F1SCC9, MIMS1, SERPINC1, F1SCC7, SPINK7, LOC110261637, WFDC2, P80736, KNG1, CRIM1,
TFPI, SLCO1C1, ITIH3, FSTL3, A0A5G2R112, NCSTN, LOC100515765, CD109, CSTA, C3, SPINK13, WFDC10B, LOC146405819, LOC100517145, SERPINB8, SPINK9, LOC110261636, SPARCL1, APLP2, LOC396685, RECK, A0A287B8V2, WAP-3, SERPINI2, A0A5G2RMR0,
SPINT1, A0A287AZ32, ARRB1, SNCA, PSMF1, CFI, TIMP4, UCHL5, FSTL5, PSME3, SERPINB7, RARRES1, PZP, SFRP2, COL6A3, AGRN, XIAP, TIMP2, NRDC, SLCO4C1, SPOCK2, PTI, LOC396866, LOC100739218, SERPINB12,
PTTG1, FSTL4, SERPINI1, UPTI, WFIKKN1, LOC100512873, SERPINA6, SERPINE2, SLPI, GAPDH, A0A287AT48, C6, WFDC8, AMBP, Q28986, SPINK14, SERPINB5, SPINT2, SPINK2, TIMP3, P16708, BST2, TMEFF1, THBS1, IGFBP7,
CST8, A0A287AKL9, CSTL1
